# pseudoxanthoma elasticum

Organism: Homo sapiens
Source: Alliance of Genome Resources disease annotations
Evidence codes: IAGP association of genotype and phenotype; IDA direct assay; IEA electronic annotation; IEP expression pattern

A connective tissue disease that is characterized by the accumulation of deposits of calcium and other minerals in elastic fibers, which are a component of connective tissue, this can result in changes in the skin, eyes, cardiovascular system and gastrointestinal system.

Associated genes (11):
- ABCC6 (ATP binding cassette subfamily C member 6): implicated, IAGP PMID:15459974; IAGP PMID:16392638; IAGP PMID:11692167; 5 more | implicated via orthology, IEA based on Abcc6 (Mmu), Abcc6 (Rno), abcc6a (Dre)
- CAT (catalase): implicated, IAGP PMID:17693525
- ELN (elastin): marker, IEP PMID:7524808 | implicated, IDA PMID:1936214
- ENPP1 (ectonucleotide pyrophosphatase/phosphodiesterase 1): implicated via orthology, IEA based on enpp1 (Dre)
- GGCX (gamma-glutamyl carboxylase): implicated, IAGP PMID:17110937; IAGP
- GPX1 (glutathione peroxidase 1): implicated, IAGP PMID:17693525
- MMP2 (matrix metallopeptidase 2): implicated, IAGP PMID:20541540
- SOD2 (superoxide dismutase 2): implicated, IAGP PMID:17693525
- VEGFA (vascular endothelial growth factor A): implicated, IAGP PMID:19483196
- XYLT1 (xylosyltransferase 1): implicated, IAGP
- XYLT2 (xylosyltransferase 2): implicated, IAGP

Shown not to apply (1):
- ABCC6 : not implicated, IAGP PMID:16835894

Identifier: DOID:2738
Synonyms: Groenblad-Strandberg syndrome; Gronblad Strandberg Syndrome; Incomplete Pseudoxanthoma Elasticum; PXE
Parent terms: is a autosomal recessive disease; is a vascular hemostatic disease; is a connective tissue disease; is a Skin Abnormalities; is a Genetic Skin Diseases
